beta-carotene 15,15'-dioxygenase activity (GO:0003834)
Mus musculus, miEAA, GO Annotations indirect mature

microRNAs (5):
mmu-miR-712-5p, mmu-miR-204-5p, mmu-miR-343, mmu-miR-211-5p, mmu-miR-3473c
